# Hormones Underlie Human Gastrointestinal Functions and Eating Behavior

Organism: Homo sapiens
Source: Enrichr library Elsevier Pathway Collection
Set type: genes taking part in a curated pathway
Resource: http://www.transgene.ru/disease-pathways/

Genes (14):
- GCG (glucagon)
- PMCH (pro-melanin concentrating hormone)
- PYY (peptide YY)
- CCK (cholecystokinin)
- MLN (motilin)
- GIP (gastric inhibitory polypeptide)
- GHRL (ghrelin and obestatin prepropeptide)
- SCT (secretin)
- NUCB2 (nucleobindin 2)
- HCRT (hypocretin neuropeptide precursor)
- PPY (pancreatic polypeptide)
- LEP (leptin)
- AGRP (agouti related neuropeptide)
- NTS (neurotensin)
